# MAGEA9B

Organism: Homo sapiens
Source: miEAA, miRTarBase mature

microRNAs (1):
hsa-miR-26b-5p
